GO term: MSL complex
Species: Gallus gallus
Database: Gene Ontology annotations
Description: A histone acetyltransferase complex that catalyzes the acetylation of a histone H4 lysine residue at position 16. In human, it contains the catalytic subunit MOF, and MSL1, MSL2 and MSL3.
Identifier: GO:0072487
Parent terms: is a H4 histone acetyltransferase complex
Aspect: cellular component
Evidence codes: IBA biological aspect of ancestor; IEA electronic annotation; ISS sequence or structural similarity

Genes annotated directly (4):
- MSL2 (MSL complex subunit 2): part of, IEA; ISS; IBA
- MSL3 (MSL complex subunit 3): part of, IBA; IEA
- MSL1 (male specific lethal 1 homolog): part of, IEA; IBA
- A0A8V0X885: part of, IBA; IEA
